Transcription factor: ZNF280B (zinc finger protein 280B)
Species: Homo sapiens
Database: ChEA3 tissue library, retina
Content: genes co-expressed with the factor in samples of this tissue

Co-expressed genes (300):
PSG2, PIK3C2A, HECA, FBXO48, RP11-244K5.6, GFOD1, RBP7, RNF149, DCAF10, PROSER1, NFATC2, SLC31A1, TRPS1, MEIOC, SLC30A4, ATF3, FGF21, YBX2, CEBPG, OOSP1, HLA-V, CTH, CERT1, ERO1B, CCSER2,
MAFA, IL5, POPDC1, ARFGEF3, NAA30, ERICH2, MAJIN, CHRD, HDIP1, MGAT4A, MSX1, MAP3K9, PTP4A2, RP13-619I2.2, ERCC4, SEMA4D, GCH1, ANKRD40, DUX4L16, GNA13, ADM, DUX4L18, UBQLN1, PIK3CB, SEL1L,
MRGPRX2, LVRN, SVIP, KRTAP5-1, TAF3, VN1R11P, CCDC186, KCNK13, XPO7, DUX4L19, FOXP1, SLC7A1, HMGN5, SAR1B, ROCK1P1, RNF168, YIPF6, APPBP2, FBXO25, YTHDF3, NET1, FLT4, SLC67A2, OTUD1, CPEB1,
DLEC1P1, BARX1, C2CD2L, SLC39A8, SP5, GFPT1, USP8, C19orf38, MLXIPL, ETF1, DOCK6, AC112719.1, CNOT6LP1, OSBP, CCDC117, SDR42E1P5, DOCK9, MKX, STMND1, SRXN1, IFRD1, USP33, STXBP6, CNEP1R1, AC096579.13,
RP3-336K20__B.2, AP006285.1, AP006285.2, EMX1, RPL7P40, KIF5B, MAP3K2, CD2AP, COG5, BTLA, FEM1A, RFK, PKNOX2, TMEM131, DPPA4, AC079781.5, RAB5B, MTND3P13, YPEL5, SNX31, UFM1, EXPH5, KRTAP5-2, AGO2, TERF1,
SLC30A3, SERTAD2, EIF1AD, MAPK6, RAB21, IL36R, TBXT, SLC9C1, ACSL1, EIF5, RUBCN, GOLGA4, OTUD7B, SAMD4A, ZBTB21, RP11-717A5.1, GID4, LARP1, PAQR5, RP11-216F5.1, PRR18, ACAP2, ZNF213, MRAS, SOX30,
LIN54, ZNF829, CCDC149, DUX4L17, CEP63, ATP6V0A2, HLA-P, PAK1, PLAGL2, CEBPA, RIMOC1, EP300, RHOXF1P1, TRIM58, RP11-400G3.5, SENP5, BLTP3B, SHQ1, ZBTB43, CD55, PDE12, WIPF1, MFHAS1, RP11-492O8.1, TMEM192,
STX12, FRA10AC1, HCN4, RP11-848P1.9, EIF4EP4, DUSP22, RP11-338O1.3, ARRDC4, LIG4, VPS53, DNAJC3, OCRL, SLC35D4, GXYLT1, DERL3, SPTY2D1, USP12, RP11-11A9.2, FBXO27, ADCY10, CCND2P1, DOLPP1, GCC2, SPINK2, ITSN2,
DRD5P1, KIAA1143, ANKRD34B, PGBP, PSMD11, PGAM5P1, SOS1, CPD, ZNF28, AC236040.1, RP11-377K22.2, PRDM6, MTRF1L, ETFDH, RAD54L2, RP11-738O11.9, ADAMTS17, TIPE3, LETM2, ZNF583, OR2A12, ABHD18, NOMO3, NAF1, MOSPD2,
RB1, IGHV2OR16-5, ZNF766, SLC4A1AP, MARVELD2, MCAM, LYN, SLCO4C1, RP11-278I4.1, UGGT2, TMC7, GABRQ, WHAMM, PDXDC1, BEND3, KPNA4, RP11-153F5.3, ATE1, RP11-21G20.4, SNX30, ASNS, PKHD1L1, SDE2, MIEF1, GRID2IP,
RPP14, RUNDC3B, CHAC1, USF3, RP11-678G14.6, PCDH1, RP11-737G21.1, ARHGAP20, FUT1, HEATR9, CREBBP, INSR, RP11-104C4.6, ZNF430, ACR, TAT, PHOSPHO1, CIART, SYPL2, TMEM41A, RP11-1292F20.1, ERI1, TP53BP2, PLA2G12A, PDGFA,
SLC13A5, HSPB8, KCNG1, RIPPLY3, SLC16A1P1, RP11-368M16.7, RSPRY1, ARHGEF2, MAN1A2P1, POPDC2, RXFP3, LRRC36, GLIS3, L3MBTL4, NEK5, AC087651.2, LRTM3, YOD1, MTCO2P4, LITAF, FAM221A, CFAP299, CNKSR3, RFX4, FAM90A16
